Organism: Homo sapiens
Source: Orphanet rare diseases and associated genes

Associated genes (2):
- IL31RA (interleukin 31 receptor A): disease-causing germline mutation(s), PMID:19690585
- OSMR (oncostatin M receptor): disease-causing germline mutation(s), PMID:20507362

Disease: Familial primary localized cutaneous amyloidosis
A rare primary cutaneous amyloidosis characterized by familial occurrence of lichen and/or macular amyloidosis due to fibrillary degeneration and apoptosis of basal keratinocytes, followed by conversion of filamentous masses into amyloid material in the papillary dermis. Patients typically present with a pruritic eruption of grouped hyperkeratotic papules, which may coalesce to form hyperkeratotic plaques, with a predilection for the lower limbs (lichen amyloidosis), or with hyperpigmented macules, sometimes with a reticulate pattern, most commonly arising on the back, chest or interscapular areas (macular amyloidosis).
Identifier: ORPHA:353220
Parent terms: is a Other genetic dermis disorder; is a Primary cutaneous amyloidosis
